Peripheral arteriovenous fistula
Homo sapiens, Human Phenotype Ontology gene annotations

Identifier: HP:0100784
Parent terms: is a Arteriovenous fistula

Genes with this phenotype in their diseases (8):
- ACVRL1 (activin A receptor like type 1): Hereditary hemorrhagic telangiectasia (ORPHA:774, occasional)
- AGGF1 (angiogenic factor with G-patch and FHA domains 1): Capillary-lymphatic-venous malformation with segmental distribution (ORPHA:90308, occasional)
- ENG (endoglin): Hereditary hemorrhagic telangiectasia (ORPHA:774, occasional)
- EPHB4 (EPH receptor B4): Vein of Galen malformation (ORPHA:1053, frequent)
- GDF2 (growth differentiation factor 2): Hereditary hemorrhagic telangiectasia (ORPHA:774, occasional)
- PIK3CA (phosphatidylinositol-4,5-bisphosphate 3-kinase catalytic subunit alpha): Capillary-lymphatic-venous malformation with segmental distribution (ORPHA:90308, occasional)
- RASA1 (RAS p21 protein activator 1): Parkes Weber syndrome (ORPHA:90307, frequent)
- SMAD4 (SMAD family member 4): Hereditary hemorrhagic telangiectasia (ORPHA:774, occasional)
